# duplication involving bones of the feet

Organism: Homo sapiens
Source: Harmonizome dataset HPO Gene-Disease Associations
Set type: phenotype
Association: gene-phenotype associations by mapping disease genes to disease phenotypes
Measurement: association by data aggregation

Genes (98):
- PTEN (phosphatase and tensin homolog)
- SHH (sonic hedgehog signaling molecule)
- SC5D (sterol-C5-desaturase)
- TCTN3 (tectonic family member 3)
- LZTFL1 (leucine zipper transcription factor like 1)
- PDE6D (phosphodiesterase 6D)
- EVC2 (EvC ciliary complex subunit 2)
- FGFR3 (fibroblast growth factor receptor 3)
- ARL13B (ARF like GTPase 13B)
- ARL6 (ARF like GTPase 6)
- FGF10 (fibroblast growth factor 10)
- TCTN2 (tectonic family member 2)
- EFNB1 (ephrin B1)
- TBX1 (T-box transcription factor 1)
- BBS7 (Bardet-Biedl syndrome 7)
- BBS1 (Bardet-Biedl syndrome 1)
- EVC (EvC ciliary complex subunit 1)
- BBS12 (Bardet-Biedl syndrome 12)
- GP1BB (glycoprotein Ib platelet subunit beta)
- ZNF423 (zinc finger protein 423)
- KCNJ8 (potassium inwardly rectifying channel subfamily J member 8)
- TMEM237 (transmembrane protein 237)
- BBS2 (Bardet-Biedl syndrome 2)
- IFT172 (intraflagellar transport 172)
- EBP (EBP cholestenol delta-isomerase)
- B9D1 (B9 domain containing 1)
- TMEM216 (transmembrane protein 216)
- GLI3 (GLI family zinc finger 3)
- CC2D2A (coiled-coil and C2 domain containing 2A)
- MKKS (MKKS centrosomal shuttling protein)
- PORCN (porcupine O-acyltransferase)
- DDX59 (DEAD-box helicase 59)
- ABCA12 (ATP binding cassette subfamily A member 12)
- FGFR2 (fibroblast growth factor receptor 2)
- RPGRIP1 (RPGR interacting protein 1)
- SATB2 (SATB homeobox 2)
- SKI (SKI proto-oncogene)
- TMEM138 (transmembrane protein 138)
- DYNC2I2 (dynein 2 intermediate chain 2)
- WDPCP (WD repeat containing planar cell polarity effector)
- ROR2 (ROR family WNT receptor 2)
- MIPOL1 (mirror-image polydactyly 1)
- HOXD13 (homeobox D13)
- KIF7 (kinesin family member 7)
- BBS4 (Bardet-Biedl syndrome 4)
- SMOC1 (SPARC related modular calcium binding 1)
- DYNC2H1 (dynein cytoplasmic 2 heavy chain 1)
- MKS1 (MKS transition zone complex subunit 1)
- DYNC2I1 (dynein 2 intermediate chain 1)
- RPGRIP1L (RPGRIP1 like)
- SUMF1 (sulfatase modifying factor 1)
- SALL4 (spalt like transcription factor 4)
- INPP5E (inositol polyphosphate-5-phosphatase E)
- B9D2 (B9 domain containing 2)
- HIRA (histone cell cycle regulator)
- BMP4 (bone morphogenetic protein 4)
- IFT140 (intraflagellar transport 140)
- TTC8 (tetratricopeptide repeat domain 8)
- GATA4 (GATA binding protein 4)
- TRIM32 (tripartite motif containing 32)
- AHI1 (Abelson helper integration site 1)
- SALL1 (spalt like transcription factor 1)
- FNBP4 (formin binding protein 4)
- CSPP1 (centrosome and spindle pole associated protein 1)
- RAB23 (RAB23, member RAS oncogene family)
- TMEM231 (transmembrane protein 231)
- TCTN1 (tectonic family member 1)
- FLNA (filamin A)
- WNT5A (Wnt family member 5A)
- CD96 (CD96 molecule)
- GABRD (gamma-aminobutyric acid type A receptor subunit delta)
- ARVCF (ARVCF delta catenin family member)
- COMT (catechol-O-methyltransferase)
- BBS10 (Bardet-Biedl syndrome 10)
- FGFR1 (fibroblast growth factor receptor 1)
- OFD1 (OFD1 centriole and centriolar satellite protein)
- PRDM16 (PR/SET domain 16)
- PITX1 (paired like homeodomain 1)
- UFD1 (ubiquitin recognition factor in ER associated degradation 1)
- LMBR1 (limb development membrane protein 1)
- TMEM67 (transmembrane protein 67)
- ABCC9 (ATP binding cassette subfamily C member 9)
- CPLANE1 (ciliogenesis and planar polarity effector complex subunit 1)
- TFAP2B (transcription factor AP-2 beta)
- WDR19 (WD repeat domain 19)
- DHCR7 (7-dehydrocholesterol reductase)
- IFT27 (intraflagellar transport 27)
- BMP2 (bone morphogenetic protein 2)
- TTC21B (tetratricopeptide repeat domain 21B)
- PIK3CA (phosphatidylinositol-4,5-bisphosphate 3-kinase catalytic subunit alpha)
- NEK1 (NIMA related kinase 1)
- CEP41 (centrosomal protein 41)
- KCNAB2 (potassium voltage-gated channel subfamily A regulatory beta subunit 2)
- LBR (lamin B receptor)
- CEP290 (centrosomal protein 290)
- BBS9 (Bardet-Biedl syndrome 9)
- IFT80 (intraflagellar transport 80)
- BBS5 (Bardet-Biedl syndrome 5)

Link: http://compbio.charite.de/hpoweb/showterm?id=HP:0009136
